Organism: Sus scrofa
Source: miEAA, miRBase Chromosomes precursor

microRNAs (1):
- ssc-mir-28

microRNA set: Chromosome UScaf832
